Compound: FLEROXACIN
Species: Homo sapiens
Database: Probes & Drugs

Targets (5):
- GYRA: inhibitor
- KDM4E (lysine demethylase 4E): biochemical pActivity 5.5
- PARC: inhibitor
- TOP2A (DNA topoisomerase II alpha): inhibitor
- TOP2B (DNA topoisomerase II beta): inhibitor
